apical cortex
Xenopus tropicalis, Gene Ontology annotations

The region that lies just beneath the plasma membrane on the apical edge of a cell.

Identifier: GO:0045179
Parent terms: is a cell cortex region
Aspect: cellular component
Evidence codes: IBA biological aspect of ancestor

Genes annotated directly (1):
- insc (INSC, spindle orientation adaptor protein): is active in, IBA
